Organism: Sus scrofa
Source: Gene Ontology annotations
Aspect: biological process
Evidence codes: IEA electronic annotation; ISS sequence or structural similarity

Genes annotated directly (4):
- APP (amyloid beta precursor protein): involved in, ISS
- STAT5A (signal transducer and activator of transcription 5A): involved in, IEA
- SOD1 (superoxide dismutase 1): involved in, ISS
- FTO (FTO alpha-ketoglutarate dependent dioxygenase): involved in, IEA

Further genes annotated to more specific terms (8):
EZR, GHRHR, GHSR, PLS1, PPIB, SMO, STAT5B, VIL1

GO term: regulation of multicellular organism growth
Any process that modulates the frequency, rate or extent of growth of the body of an organism so that it reaches its usual body size.
Identifier: GO:0040014
Synonyms: regulation of body growth; regulation of body size
Parent terms: is a regulation of developmental growth; is a regulation of multicellular organismal process
Regulates: regulates multicellular organism growth
Child terms with annotated genes: positive regulation of multicellular organism growth (9)
